Organism: Homo sapiens
Source: Probes & Drugs

Targets (9):
- TGR: biochemical pActivity 4.45
- MEN1 (menin 1): biochemical pActivity 4.45
- TSHR (thyroid stimulating hormone receptor): biochemical pActivity 4.7
- KMT2A (lysine methyltransferase 2A): biochemical pActivity 4.45
- HPGD (15-hydroxyprostaglandin dehydrogenase): biochemical pActivity 4.5
- ALDH1A1 (aldehyde dehydrogenase 1 family member A1): biochemical pActivity 4.55
- MAPK1 (mitogen-activated protein kinase 1): biochemical pActivity 6.4
- POLB (DNA polymerase beta): biochemical pActivity 4.6
- FFP: biochemical pActivity 4.45

Compound: WAY-354507
